Set: DHCR24
Species: Homo sapiens
Database: Harmonizome dataset Pathway Commons Protein-Protein Interactions
Description: 24-dehydrocholesterol reductase. This gene encodes a flavin adenine dinucleotide (FAD)-dependent oxidoreductase which catalyzes the reduction of the delta-24 double bond of sterol intermediates during cholesterol biosynthesis. The protein contains a leader sequence that directs it to the endoplasmic reticulum membrane. Missense mutations in this gene have been associated with desmosterolosis. Also, reduced expression of the gene occurs in the temporal cortex of Alzheimer disease patients and overexpression has been observed in adrenal gland cancer cells. [provided by RefSeq, Jul 2008] (NCBI Entrez Gene Database, 1718)
Link: http://www.ncbi.nlm.nih.gov/gene/1718
Set type: interacting protein
Association: protein-protein associations from low-throughput or high-throughput protein-protein interaction data
Measurement: association by data aggregation

Genes (713):
AARS1, ABCD1, ACBD3, ACLY, ACOT8, ACTG1, ACTG2, ACTN1, ACTN2, ACTN3, ACTN4, ADK, AFG3L2, AGPAT5, AHCY, AIMP1, AIMP2, AKAP1, AKAP8, ALAD, ALDH18A1, ALDH1L2, ALDH2, ALYREF, ANXA2,
AP1B1, AP1M1, AP2B1, AP3B1, APEH, ARHGAP4, ARHGEF2, ARHGEF7, ASPH, ATAD1, ATAD3A, ATAD3C, ATG7, ATL3, ATP1A1, ATP1A2, ATP1A3, ATP1A4, ATP2A1, ATP2A2, ATP2A3, ATP2B1, ATP2B2, ATP2B3, ATP2B4,
ATP4A, ATP5F1A, ATP5F1B, ATP5F1C, ATP5F1D, ATP5PD, ATP6V1A, ATP6V1B2, ATP6V1H, ATXN10, BABAM2, BAG6, BCAS2, BCLAF1, BMS1, BUB3, BYSL, BZW2, C1QBP, CALR, CAMK2D, CAND1, CANX, CAP1, CAPN1,
CAPN2, CAPRIN1, CAPZA1, CARD9, CARS1, CAT, CAVIN1, CAVIN3, CCDC86, CCT2, CCT3, CCT5, CCT6A, CCT7, CCT8, CDC37, CDC42, CDC5L, CHAF1B, CHI3L1, CHI3L2, CIRBP, CKAP4, CLGN, CLN6,
CLTC, CNOT10, CNOT11, CNOT3, CNP, COLGALT1, COPA, COPB1, COPB2, COPE, COPG1, COPG2, CORO7, CPSF1, CPSF2, CPSF6, CPSF7, CPT1A, CSDE1, CSE1L, CSNK1A1, CSTF3, CTCF, CTPS1, CTPS2,
CTSD, CUL4A, CUL4B, CYFIP1, CYFIP2, CYRIA, CYRIB, DAP3, DARS1, DAZAP1, DCTN2, DDB1, DDOST, DDRGK1, DDX1, DDX17, DDX18, DDX21, DDX27, DDX28, DDX3X, DDX47, DDX5, DDX50, DDX54,
DDX56, DDX6, DHCR7, DHX15, DHX9, DKC1, DLST, DNAJA1, DNAJA2, DNAJB11, DNAJC13, DNAJC9, DNM1, DNM1L, DNM2, DNM3, DOCK8, DPY30, DPYSL2, DYNC1I2, DYNC1LI2, EEF1D, EEF1G, EEF2, EFTUD2,
EIF2S1, EIF2S3, EIF3A, EIF3B, EIF3C, EIF3D, EIF3E, EIF3F, EIF3H, EIF4A1, EIF4A2, EIF4G1, EIF4G3, ELAVL1, ELMO2, EMG1, EPB41L1, EPRS1, ERGIC2, ERGIC3, ERLEC1, ERLIN1, ERLIN2, ESF1, ESYT1,
ESYT2, EWSR1, EXOC5, EXOSC5, EXOSC6, FAF2, FAM120A, FAR1, FASN, FBL, FDFT1, FGFBP1, FIP1L1, FKBP8, FMR1, FUBP1, FUS, FXR1, G3BP1, G3BP2, GALK1, GANAB, GARS1, GART, GFPT1,
GFPT2, GMPS, GNA12, GNA13, GNAI2, GNAI3, GNAL, GNAO1, GNAS, GNAT3, GNL2, GNL3, GPATCH4, GRK2, GRK3, GRWD1, GTF3C1, GTF3C2, GTF3C4, GTF3C5, GTPBP10, H1-10, H1-5, H4C6, HACD3,
HADHA, HADHB, HARS1, HARS2, HAT1, HDLBP, HEATR3, HEXIM1, HM13, HNRNPA0, HNRNPA1, HNRNPA2B1, HNRNPA3, HNRNPAB, HNRNPC, HNRNPD, HNRNPDL, HNRNPF, HNRNPH1, HNRNPK, HNRNPL, HNRNPM, HNRNPR, HNRNPU, HNRNPUL2,
HP1BP3, HPSE, HSP90AA1, HSP90AA2P, HSP90AA4P, HSP90AB1, HSP90AB2P, HSP90AB4P, HSP90B1, HSPA1B, HSPA8, HSPA9, HSPD1, HSPH1, IARS1, IDH1, IDH2, IGF2BP2, IGF2BP3, IKBIP, IKBKB, IKBKG, ILF2, ILF3, ILKAP,
IMMT, IMPDH2, INSIG1, INSIG2, IPO5, IPO7, IPO8, IPO9, IQGAP1, ITGAL, ITGB2, ITM2B, KARS1, KCTD12, KHSRP, KIF5A, KIF5B, KIF5C, KIR3DL1, KIR3DL2, KLC1, KPNA2, KPNB1, KTN1, LAMA5,
LANCL1, LARP1, LARP4, LARS1, LCP1, LDLR, LMAN1, LMAN2, LPCAT1, LPCAT2, LRPPRC, LRRC59, LRRC8C, LYAR, M6PR, MAGT1, MAPK1, MARK2, MARS1, MATR3, MCM2, MCM3, MCM4, MCM5, MCM6,
MDM2, MESD, MICU2, MOGS, MPHOSPH10, MRM1, MRPL12, MRPL15, MRPL18, MRPL40, MRPL41, MRPS12, MRPS14, MRPS15, MRPS17, MRPS18B, MRPS23, MRPS26, MRPS27, MRPS28, MRPS31, MRPS7, MRPS9, MSH2, MTA2,
MTDH, MTREX, MYBBP1A, MYH9, MYO1E, MYO1F, NAA38, NAP1L1, NARS1, NAT10, NCAPD3, NCAPG, NCKAP1L, NCSTN, NDUFS1, NEK9, NGLY1, NIBAN1, NIPSNAP1, NOA1, NOC2L, NOC3L, NOC4L, NOM1, NOMO1,
NONO, NOP14, NOP16, NOP53, NOP56, NOP9, NRDC, NSF, NSUN2, NUCLEOLIN, NUDT21, OGDH, OGDHL, OLA1, OPLAH, OS9, OTULINL, PABPC1, PABPC3, PABPC4, PABPN1, PAICS, PCBP1, PCBP2, PDCD6IP,
PDHA1, PDHB, PDIA3, PDIA6, PES1, PFKL, PFKP, PGRMC1, PHB1, PHGDH, PI4KA, PKP3, PLAA, PLCD3, PLIN3, PLK1, PLOD1, PLRG1, PLS1, PLS3, PNO1, PNPLA6, POLD1, POLR1A, POLR1C,
POLR1G, POLR2E, POLRMT, POP1, PPA2, PPIA, PPP1CA, PPP1CB, PPP1CC, PPP1R10, PPP2CB, PPP2R2A, PPT1, PRKACA, PRKACB, PRKAG1, PRKCD, PRKCSH, PRKDC, PRMT1, PRMT5, PRPF19, PRPF3, PRPF4, PRPF6,
PRR4, PSMC3, PSMC4, PSMC5, PSMC6, PSMD1, PSMD11, PSMD12, PSMD13, PSMD14, PSMD2, PSMD3, PSMD6, PSMD7, PTBP1, PTCD3, PTK2B, PUF60, PUM3, PUS1, QARS, RAB18, RAB5IF, RARS1, RBBP4,
RBM14, RBM15, RBM19, RBM26, RBM3, RBM39, RBM42, RBMX, RHOC, RNF5, RNH1, RNPEP, RPL10, RPL15, RPL17, RPL18, RPL19, RPL21, RPL22, RPL23, RPL23A, RPL24, RPL26, RPL26L1, RPL27,
RPL27A, RPL3, RPL31, RPL32, RPL35, RPL36, RPL38, RPL4, RPL5, RPL6, RPL7A, RPL8, RPLP0, RPLP2, RPN1, RPS10, RPS11, RPS12, RPS13, RPS14, RPS15, RPS15A, RPS17, RPS18, RPS2,
RPS23, RPS24, RPS25, RPS26, RPS27, RPS28, RPS29, RPS3, RPS3A, RPS4X, RPS6, RPS6KA1, RPS6KA2, RPS6KA3, RPS7, RPS8, RPS9, RPSA, RRM1, RRP12, RSL1D1, RTCB, RTRAF, SART1, SART3,
SCAMP3, SCAP, SCCPDH, SCFD2, SCYL1, SDAD1, SDF2, SDF2L1, SDHA, SEC23B, SEC61A1, SEC63, SEH1L, SEL1L, SERBP1, SERPINB8, SERPINH1, SF3A1, SF3B1, SF3B2, SF3B3, SFPQ, SFXN3, SGPL1, SH3BP1,
SLC1A3, SLC1A5, SLC25A12, SLC25A13, SLC25A24, SLC25A3, SLC27A2, SLC3A2, SLC7A5, SLIRP, SLTM, SMARCB1, SNRNP200, SNRNP70, SNRPA1, SNRPB2, SNRPC, SNRPD1, SNRPD2, SNRPD3, SOX15, SQOR, SREBF1, SREBF2, SREK1,
SRP14, SRP9, SRPRA, SRPRB, SRSF11, SSR4, STAT3, STXBP2, SUN1, SUN2, SURF4, SYNCRIP, SYNE1, TAF15, TARDBP, TARS1, TARS2, TECR, TFB2M, THRAP3, TIAL1, TIMM50, TJP1, TMEM38B, TMPO,
TNPO1, TNPO2, TOP1, TP53, TPP1, TRAP1, TRBC1, TRBV12-3, TRIM28, TRIP13, TRMT112, TRMT6, TRMT61A, TSLIG3B, TSR1, TUBAL3, TUBB, TUBB1, TUBB3, TUBB4A, TUBB8, TUFM, U2AF2, UBA1, UBA52,
UBA7, UBC, UBE3C, UBL4A, UFL1, UGGT1, UQCRC2, USP10, USP15, USP39, UTP14A, UTP23, UTP3, VAPA, VARS1, VCP, VDAC2, VPS35, WASHC5, WDR77, XPO1, XPO4, XPO7, XPOT, XRCC4,
XRCC5, XRCC6, XRN2, YBX1, YBX3, ZC3H4, ZC3HAV1, ZCCHC3, ZFP91, ZMPSTE24, ZNF326, ZNF787, ZWILCH
